Transcription factor: MLXIPL (MLX interacting protein like)
Species: Homo sapiens
Database: ChEA3 tissue library, innate immunity
Content: genes co-expressed with the factor in samples of this tissue

Co-expressed genes (299):
CLCA4, DLX3, AC139712.2, ACP3, RBPMS2, SELENON, RFLNB, CRABP2, STAC2, GABRA4, MYH14, TIPE3, KCNH4, SLC30A3, HMX3, GJB6, CPNE6, APOC4-APOC2, DOCK5, VIT, KRT3, TAFA3, CAPN11, PCDH1, DUSP7,
TIE1, COL11A2, ATP2B3, LRRC28, RP11-622O11.5, KRT78, NUDT4, XKRX, ANKS6, DNAJC5G, MAP7, PRAME, CLCA3P, TBL2, ITGA6, STK38L, VSTM2L, FBXO32, MPL, TRIM54, SSC5D, RPL17P19, SYP, DUXAP9, OTUD7B,
TBKBP1, SLC25A3P1, KNOP1P5, GFOD1, FANCE, CASS4, FCRLB, USP2, ZNF804A, GNRHR2P1, KCNIP2, OR10P1, GALNT12, ANKRD36B, CPNE2, SPDYE16, RTL3, KCNC3, RP1-317E23.6, ARAP3, CFAP58, MTND2P28, CYP2A7, RAC2, PRAM1,
SLC12A6, LONRF2, SNHG28, POLR2J3, ST6GALNAC6, PDE1B, CREB3L2, ABCB9, IGSF10, UBE2V1, INAVA, OR2D3, KRT77, PLS1, SP1, C2orf92, MTATP6P1, MTND6P4, OR7E47P, KLHL2P1, TGFB1, ALOX5AP, KRT76, OR7E94P, CKMT1B,
GTF3C1, SERTAD2, AC006116.13, SZRD1, ANKRD13B, KRT1, RP11-967K21.2, TNFSF14, AC019185.2, PER2, FRY, WFDC10A, DPP3P2, RP11-255B23.1, PTPN7, TRIM66, TMT1B, NRGN, TPD52L3, PRKCA, PTP4A3, MT-ND4, S100A1, TMPRSS11CP, EP400,
ERG, OR10C1, SHC4, PAICSP7, CARNS1, SLC17A7, RP11-689E3.2, OVOL1, SLC25A39P1, BCL7B, SATB2, CCDC182, HMGN1P9, MT-CYB, BRPF1, LANCL3, TUT7, RNPC3, RP11-219H23.2, ATP9B, OR7E33P, ZFHX2, DLX4, CICP22, OXA1L,
RP11-536C10.3, HIVEP3, C22orf42, ADCY4, ADGRE4P, SLC22A20P, NATP, SPOCD1, DYNLRB1, AQP7P1, PPARD, EPHA10, MTCO2P1, HMGA1, MZF1, AC006427.2, OR2V2, RAP1GAP, CT47A12, HHLA2, SLCO4C1, TTLL3, KIF2B, ZYX, CSH2,
PHLDA1, ARHGEF40, DCSTAMP, SCUBE1, SH3BGRL3, PRR21, GLDN, MOGAT2, RDH10, FAM157A, ZNF528, OGG1, TMEM43, ANKRD66, RP11-767C4.1, LASP1, CMTM1, PCDHGA11, HOXA1, RP11-79J24.1, TSPAN17, SLC51B, MT-ND1, SPA17, SRCAP,
OR4Q3, MT-ATP6, MT-ND2, PIK3C3, TMPRSS11D, SZT2, WASF2, CTD-2336H13.1, ATP5MK, MT-CO2, KRT8P7, RP13-225O21.5, RP11-90K18.1, CMC1, AP006288.1, ATP8A2P2, YBX1P8, EPYC, ZDHHC3, STIP1, CALCOCO1, EGR2, GU182351.11, VENTXP2, PLEKHF1,
RP11-158I9.1, OR4C16, CRHR2, MID1IP1, HNRNPH1P1, RNASE13, TRERF1, TLN1, LDLRAP1, SPATA31C2, RAB28P2, AHCYL1, MTND4P31, SPDYE6, CTB-23I7.1, RP11-68D16.2, PPP1R13B, FABP7P2, CTC-471F3.5, RP11-84A14.6, SPRY2, SMR3B, RP4-663N10.2, RP5-965K10.3, MTCO3P20,
MT-ND3, CBLIF, TNFRSF21, RP11-560B16.5, MYOZ2, THEM4, ANKMY1, AP000295.9, OR2AG1, RP11-215A19.2, ARHGEF2, PROKR2, RP11-269M20.2, GJA8, BEAN1, TAOK3, COLQ, OR7K1P, MTCYBP23, RP11-925D8.3, CYP19A1, KCTD13, SACK1H, RHOBTB2, DOCK3,
MFSD6, RPL32P3, RP11-350E12.4, RP5-937E21.1, CCDC162P, FLRT2, ARHGEF1, MT-ND6, RP3-388M5.8, RP11-206L10.2, MEF2A, CTD-2535P7.1, GOSR1, DUSP6, HOXA2, ZNF609, LY6L, MBP, GSX1, ITGAL, INTS6, CCDC88C, SLC16A14P1, RP11-1081L13.3
